striated muscle dense body (GO:0055120)
Homo sapiens, miEAA, GO Annotations indirect mature

microRNAs (2):
- hsa-miR-1-3p
- hsa-miR-30a-5p
